# positive regulation of cilium assembly (GO:0045724)

Organism: Homo sapiens
Source: miEAA, GO Annotations indirect mature

microRNAs (235):
hsa-let-7d-5p, hsa-miR-3675-3p, hsa-miR-6733-3p, hsa-miR-3667-3p, hsa-miR-190a-3p, hsa-miR-155-5p, hsa-miR-296-3p, hsa-miR-1910-5p, hsa-miR-129-2-3p, hsa-miR-185-5p, hsa-miR-4684-5p, hsa-miR-548i, hsa-miR-4448, hsa-miR-20a-5p, hsa-miR-181b-5p, hsa-miR-548at-3p, hsa-miR-4789-5p, hsa-miR-559, hsa-miR-6760-5p, hsa-miR-548ap-3p, hsa-miR-147a, hsa-miR-3671, hsa-miR-6127, hsa-miR-548bb-5p, hsa-miR-409-5p,
hsa-miR-6734-3p, hsa-miR-96-5p, hsa-miR-660-3p, hsa-miR-6880-5p, hsa-let-7a-5p, hsa-miR-203a-3p, hsa-miR-15b-5p, hsa-miR-30c-1-3p, hsa-miR-942-5p, hsa-miR-6830-5p, hsa-miR-4458, hsa-miR-548a-5p, hsa-miR-5692a, hsa-miR-3612, hsa-miR-4302, hsa-miR-99b-3p, hsa-miR-500a-5p, hsa-miR-4648, hsa-miR-138-1-3p, hsa-miR-1277-5p, hsa-miR-33a-3p, hsa-miR-6786-3p, hsa-miR-548aa, hsa-miR-6864-3p, hsa-miR-5193,
hsa-miR-199a-5p, hsa-miR-4255, hsa-miR-548c-5p, hsa-miR-421, hsa-miR-1185-1-3p, hsa-miR-4707-5p, hsa-miR-142-3p, hsa-miR-551b-5p, hsa-miR-324-5p, hsa-miR-548ay-3p, hsa-miR-5091, hsa-miR-142-5p, hsa-miR-548ap-5p, hsa-miR-877-3p, hsa-miR-375-3p, hsa-miR-2113, hsa-miR-548aq-5p, hsa-miR-4443, hsa-miR-6787-3p, hsa-miR-335-5p, hsa-miR-224-5p, hsa-miR-425-5p, hsa-miR-4330, hsa-miR-377-3p, hsa-miR-3672,
hsa-miR-548ae-5p, hsa-miR-548d-5p, hsa-miR-29a-3p, hsa-miR-501-5p, hsa-miR-6774-3p, hsa-miR-8055, hsa-miR-3156-5p, hsa-miR-484, hsa-miR-6731-5p, hsa-miR-6893-5p, hsa-miR-129-5p, hsa-miR-1246, hsa-miR-6763-3p, hsa-miR-4306, hsa-miR-5196-3p, hsa-miR-769-5p, hsa-miR-210-3p, hsa-miR-6739-3p, hsa-miR-5683, hsa-miR-7156-5p, hsa-miR-548ay-5p, hsa-miR-6867-5p, hsa-miR-8064, hsa-miR-409-3p, hsa-miR-548am-5p,
hsa-miR-5691, hsa-miR-15a-5p, hsa-miR-6133, hsa-miR-1233-5p, hsa-miR-561-5p, hsa-miR-3162-3p, hsa-miR-122b-5p, hsa-miR-106b-5p, hsa-miR-7108-3p, hsa-miR-548o-5p, hsa-miR-4273, hsa-miR-193b-3p, hsa-miR-431-5p, hsa-miR-4677-5p, hsa-miR-548au-5p, hsa-miR-193a-3p, hsa-miR-1827, hsa-miR-4510, hsa-miR-548l, hsa-let-7b-5p, hsa-miR-3685, hsa-miR-548as-5p, hsa-miR-183-5p, hsa-miR-548b-5p, hsa-miR-5697,
hsa-miR-346, hsa-miR-382-5p, hsa-miR-548ak, hsa-miR-6749-3p, hsa-miR-519d-3p, hsa-miR-616-5p, hsa-miR-650, hsa-miR-4643, hsa-miR-26a-1-3p, hsa-miR-3194-3p, hsa-let-7c-5p, hsa-miR-5587-3p, hsa-miR-410-3p, hsa-miR-6878-5p, hsa-let-7f-2-3p, hsa-miR-4670-3p, hsa-miR-3611, hsa-miR-548w, hsa-miR-4500, hsa-miR-129-1-3p, hsa-miR-92a-3p, hsa-miR-30c-2-3p, hsa-miR-374b-5p, hsa-miR-4257, hsa-miR-548c-3p,
hsa-miR-940, hsa-miR-548ab, hsa-miR-548av-5p, hsa-miR-4311, hsa-miR-4465, hsa-miR-26a-5p, hsa-miR-6083, hsa-miR-98-5p, hsa-miR-16-5p, hsa-miR-8085, hsa-let-7g-5p, hsa-miR-4644, hsa-miR-369-3p, hsa-miR-196a-5p, hsa-miR-26b-5p, hsa-miR-6805-3p, hsa-miR-30c-5p, hsa-miR-8068, hsa-miR-1185-2-3p, hsa-miR-1297, hsa-miR-5692c, hsa-miR-548as-3p, hsa-miR-4711-3p, hsa-miR-5010-3p, hsa-miR-8054,
hsa-miR-6818-5p, hsa-miR-744-5p, hsa-miR-6768-3p, hsa-miR-127-5p, hsa-miR-29b-3p, hsa-let-7f-5p, hsa-miR-6129, hsa-miR-3679-3p, hsa-miR-548ar-5p, hsa-miR-101-5p, hsa-miR-432-5p, hsa-miR-374a-5p, hsa-miR-6788-5p, hsa-miR-6501-3p, hsa-miR-376c-3p, hsa-miR-199b-5p, hsa-miR-93-5p, hsa-miR-583, hsa-let-7b-3p, hsa-miR-17-5p, hsa-miR-513a-3p, hsa-miR-195-5p, hsa-let-7f-1-3p, hsa-miR-548k, hsa-miR-383-3p,
hsa-miR-6130, hsa-miR-6808-5p, hsa-miR-4768-3p, hsa-miR-6873-5p, hsa-miR-7847-3p, hsa-miR-29a-5p, hsa-miR-548t-3p, hsa-miR-5692b, hsa-miR-3065-3p, hsa-miR-4769-5p, hsa-miR-4654, hsa-miR-548ad-5p, hsa-miR-6847-5p, hsa-miR-548j-5p, hsa-miR-198, hsa-miR-5590-3p, hsa-miR-5582-5p, hsa-miR-5011-5p, hsa-let-7e-5p, hsa-miR-548h-5p, hsa-miR-182-5p, hsa-miR-4524a-3p, hsa-miR-6778-5p, hsa-let-7i-5p, hsa-miR-513c-3p,
hsa-miR-98-3p, hsa-miR-574-5p, hsa-miR-20b-5p, hsa-miR-548y, hsa-miR-8485, hsa-miR-27a-3p, hsa-miR-3606-3p, hsa-miR-4722-5p, hsa-miR-9-5p, hsa-let-7a-3p
